T regulatory cells
Mus musculus, PanglaoDB

Organ: Immune system
Germ layer: Mesoderm

Canonical markers (13):
Ikzf2, Folr1, Entpd1, Cd4, Il1r1, Il10, Il2ra, Lrrc32, Foxp3, Itgb8, Itgae, Maf, Ctla4

Other markers (8):
- Cngb1 (cyclic nucleotide gated channel beta 1)
- Ccr4 (C-C motif chemokine receptor 4)
- Izumo1r (IZUMO1 receptor, JUNO)
- Lag3 (lymphocyte-activation gene 3)
- Nt5e (5' nucleotidase, ecto)
- Sell (selectin, lymphocyte)
- Tnfrsf18 (tumor necrosis factor receptor superfamily, member 18)
- Tnfrsf4 (tumor necrosis factor receptor superfamily, member 4)
